Organism: Mus musculus
Source: Alliance of Genome Resources curated wild-type expression
Aspect: anatomical structure

Genes expressed here (51):
- Acan (aggrecan): (TS26, RNA in situ) PMID:25446537; (TS26, RT-PCR) PMID:25446537
- Adamts17 (ADAM metallopeptidase with thrombospondin type 1 motif 17): (TS28, immunohistochemistry) PMID:41034152
- Adamts7 (ADAM metallopeptidase with thrombospondin type 1 motif 7): (TS28, immunohistochemistry) PMID:19487464; (TS27, immunohistochemistry) PMID:19487464
- Aifm1 (apoptosis-inducing factor, mitochondrion-associated 1): (TS28, immunohistochemistry) PMID:22154935
- Alpl (alkaline phosphatase, liver/bone/kidney): (TS28, RNA in situ) PMID:20124436
- Ank (progressive ankylosis): (TS28, northern) PMID:12056852
- Ano5 (anoctamin 5): (TS28, immunohistochemistry) PMID:17418107
- Capn6 (calpain 6): (TS24, knock-in reporter) PMID:23935533
- Cilp2 (cartilage intermediate layer protein 2): (TS28, RT-PCR) PMID:21880736
- Cldn11 (claudin 11): (TS28, immunohistochemistry) PMID:31112308
- Clec2d (C-type lectin domain family 2, member d): (TS27, immunohistochemistry) PMID:11278931
- Col10a1 (collagen, type X, alpha 1): (TS28, RNA in situ) PMID:9486541; (TS23, RNA in situ) PMID:9755172; 3 more
- Col11a1 (collagen, type XI, alpha 1): (TS28, immunohistochemistry) PMID:24735995
- Col2a1 (collagen, type II, alpha 1): (TS27, RT-PCR) PMID:22248926; (TS24, immunohistochemistry) PMID:29335505; 7 more
- Comp (cartilage oligomeric matrix protein): (TS28, immunohistochemistry) PMID:22154935; (TS23, immunohistochemistry) PMID:22154935; 2 more
- Ctsb (cathepsin B): (TS24, immunohistochemistry) PMID:24879443
- Ctsk (cathepsin K): (TS27, northern) PMID:8814310; (TS27, RNA in situ) PMID:8814310
- Dmrt2 (doublesex and mab-3 related transcription factor 2): (TS28, immunohistochemistry) PMID:33707608; (TS23, immunohistochemistry) PMID:33707608
- Erbb2 (erb-b2 receptor tyrosine kinase 2): (TS28, immunohistochemistry) PMID:42060361
- Fabp5 (fatty acid binding protein 5, epidermal): (TS24, immunohistochemistry) PMID:24879443; (TS28, RT-PCR) PMID:24879443
- Gli1 (GLI-Kruppel family member GLI1): (TS28, RNA in situ) PMID:9486541
- Gpr132 (G protein-coupled receptor 132): (TS26, western) PMID:24862038
- Grn (granulin): (TS28, immunohistochemistry) PMID:20124436
- H2ax (H2A.X variant histone): (TS28, immunohistochemistry) PMID:22154935
- Hoxa11 (homeobox A11): (TS23, RNA in situ) PMID:34010606; (TS23, knock-in reporter) PMID:31320650
- Hpse (heparanase): (TS24, immunohistochemistry) PMID:18589009; (TS26, immunohistochemistry) PMID:18589009; 1 more
- Hspa5 (heat shock protein family A (Hsp70) member 5): (TS27, RNA in situ) PMID:26370957; (TS25, RNA in situ) PMID:26370957; 1 more
- Hspg2 (perlecan (heparan sulfate proteoglycan 2)): (TS24, immunohistochemistry) PMID:18589009
- Ift140 (intraflagellar transport 140): (TS28, immunohistochemistry) PMID:31238004
- Ihh (Indian hedgehog): (TS23, RNA in situ) PMID:17952091; (TS23, RNA in situ) PMID:33707608; 1 more
- Irx3 (Iroquois related homeobox 3): (TS23, immunohistochemistry) PMID:28059449
- Islr (immunoglobulin superfamily containing leucine-rich repeat): (TS28, knock-in reporter) PMID:31439548
- Matn4 (matrilin 4): (TS28, immunohistochemistry) PMID:11279097
- Mettl1 (methyltransferase 1, tRNA methylguanosine): (TS27, immunohistochemistry) PMID:39255038
- Mki67 (antigen identified by monoclonal antibody Ki 67): (TS26, immunohistochemistry) PMID:39832706; (TS24, immunohistochemistry) PMID:39417621
- Mmp13 (matrix metallopeptidase 13): (TS27, immunohistochemistry) PMID:24862038
- Pcna (proliferating cell nuclear antigen): (TS28, immunohistochemistry) PMID:22154935
- Setdb1 (SET domain, bifurcated 1): (TS25, immunohistochemistry) PMID:23652029; (TS26, immunohistochemistry) PMID:23652029
- Sfn (stratifin): (TS26, western) PMID:24862038
- Sik3 (SIK family kinase 3): (TS28, immunohistochemistry) PMID:22318228
- Smad1 (SMAD family member 1): (TS26, immunohistochemistry) PMID:25331953
- Snorc (secondary ossification center associated regulator of chondrocyte maturation): (TS28, northern) PMID:21624478; (TS28, immunohistochemistry) PMID:21624478
- Sox5 (SRY (sex determining region Y)-box 5): (TS25, RNA in situ) PMID:9755172; (TS23, RNA in situ) PMID:9755172
- Sox6 (SRY (sex determining region Y)-box 6): (TS23, RNA in situ) PMID:9755172; (TS25, RNA in situ) PMID:9755172
- Sox9 (SRY (sex determining region Y)-box 9): (TS23, RNA in situ) PMID:9755172; (TS23, immunohistochemistry) PMID:28059449; 4 more
- Thrap3 (thyroid hormone receptor associated protein 3): (TS24, immunohistochemistry) PMID:28770354
- Tmem53 (transmembrane protein 53): (TS26, RNA in situ) PMID:33824347
- Ucma: (TS28, RT-PCR) PMID:22155508; (TS28, immunohistochemistry) PMID:22155508; 4 more
- Vegfa (vascular endothelial growth factor A): (TS25, RNA in situ) PMID:10704390; (TS27, immunohistochemistry) PMID:24862038
- Zfp354c (zinc finger protein 354C): (TS28, immunohistochemistry) PMID:12070276
- Zfp521 (zinc finger protein 521): (TS27, immunohistochemistry) PMID:19095088

Further genes annotated to more specific terms (53):
- Acp5 (acid phosphatase 5, tartrate resistant)
- Asap1 (ArfGAP with SH3 domain, ankyrin repeat and PH domain1)
- Atf2 (activating transcription factor 2)
- Atf3 (activating transcription factor 3)
- Atf6 (activating transcription factor 6)
- Bglap (bone gamma carboxyglutamate protein)
- Bglap2 (bone gamma-carboxyglutamate protein 2)
- Bloc1s1 (biogenesis of lysosomal organelles complex-1, subunit 1)
- Bmp2 (bone morphogenetic protein 2)
- Bmp6 (bone morphogenetic protein 6)
- Ccn2 (cellular communication network factor 2)
- Ccn5 (cellular communication network factor 5)
- Ccna2 (cyclin A2)
- Ccnd1 (cyclin D1)
- Chrdl1 (chordin-like 1)
- Col11a2 (collagen, type XI, alpha 2)
- Creb3 (cAMP responsive element binding protein 3)
- Creld2 (cysteine-rich with EGF-like domains 2)
- Csf1 (colony stimulating factor 1 (macrophage))
- Derl3 (Der1-like domain family, member 3)
- Dlk2 (delta like non-canonical Notch ligand 2)
- Dmp1 (dentin matrix protein 1)
- Ern1 (endoplasmic reticulum to nucleus signalling 1)
- Esrra (estrogen related receptor, alpha)
- Fgfr3 (fibroblast growth factor receptor 3)
- Foxa1 (forkhead box A1)
- Foxa2 (forkhead box A2)
- Foxa3 (forkhead box A3)
- Hdac4 (histone deacetylase 4)
- Hgsnat (heparan-alpha-glucosaminide N-acetyltransferase)
- Hmcn1 (hemicentin 1)
- Ibsp (integrin binding sialoprotein)
- Lasp1 (LIM and SH3 protein 1)
- Lgals3 (lectin, galactose binding, soluble 3)
- Matn3 (matrilin 3)
- Mef2c (myocyte enhancer factor 2C)
- mt-Co2 (cytochrome c oxidase II, mitochondrial)
- Myb (Myb proto-oncogene, transcription factor)
- Pdgfrb (platelet derived growth factor receptor, beta polypeptide)
- Ppard (peroxisome proliferator activator receptor delta)
- Ptch1 (patched 1)
- Rarg (retinoic acid receptor, gamma)
- Rpl29 (ribosomal protein L29)
- Runx2 (runt related transcription factor 2)
- Scara3 (scavenger receptor class A, member 3)
- Skil (SKI-like proto-oncogene)
- Slc35d1 (solute carrier family 35 (UDP-glucuronic acid/UDP-N-acetylgalactosamine dual transporter), member D1)
- Smad2 (SMAD family member 2)
- Smad3 (SMAD family member 3)
- Spp1 (secreted phosphoprotein 1)
- Tgfb1 (transforming growth factor, beta 1)
- Twsg1 (twisted gastrulation BMP signaling modulator 1)
- Xbp1 (X-box binding protein 1)

Structure: epiphyseal plate
Identifier: EMAPA:35505
Parent terms: part of long bone
Child terms with annotated genes: epiphyseal plate hypertrophic zone (55); epiphyseal plate proliferative zone (44); epiphyseal plate ossification zone (11); epiphyseal plate resting zone (13)
